Organism: Homo sapiens
Source: TransmiR v3, ChIP-seq

Level 1: binding at a predicted promoter (287):
hsa-let-7e, hsa-let-7g, hsa-mir-101-1, hsa-mir-10393, hsa-mir-10395, hsa-mir-10397, hsa-mir-10399, hsa-mir-10525, hsa-mir-1179, hsa-mir-1181, hsa-mir-12119, hsa-mir-12127, hsa-mir-12129, hsa-mir-12133, hsa-mir-12135, hsa-mir-1225, hsa-mir-1226, hsa-mir-1238, hsa-mir-1248, hsa-mir-1255b-2, hsa-mir-1256, hsa-mir-125a, hsa-mir-1271, hsa-mir-1277, hsa-mir-1282,
hsa-mir-129-2, hsa-mir-1291, hsa-mir-1294, hsa-mir-1296, hsa-mir-1302-10, hsa-mir-1302-11, hsa-mir-1302-2, hsa-mir-1302-3, hsa-mir-1302-9, hsa-mir-1303, hsa-mir-1305, hsa-mir-1306, hsa-mir-1307, hsa-mir-1469, hsa-mir-146b, hsa-mir-1537, hsa-mir-1538, hsa-mir-15b, hsa-mir-16-2, hsa-mir-1825, hsa-mir-1843, hsa-mir-1908, hsa-mir-1909, hsa-mir-197, hsa-mir-1976,
hsa-mir-21, hsa-mir-219a-1, hsa-mir-23b, hsa-mir-24-1, hsa-mir-26a-1, hsa-mir-26a-2, hsa-mir-27b, hsa-mir-3064, hsa-mir-3115, hsa-mir-3127, hsa-mir-3134, hsa-mir-3135a, hsa-mir-3153, hsa-mir-3155a, hsa-mir-3162, hsa-mir-3164, hsa-mir-3176, hsa-mir-3177, hsa-mir-3180-3, hsa-mir-3180-5, hsa-mir-3184, hsa-mir-3191, hsa-mir-3199-1, hsa-mir-3199-2, hsa-mir-32,
hsa-mir-320b-1, hsa-mir-320e, hsa-mir-33a, hsa-mir-3609, hsa-mir-3610, hsa-mir-3611, hsa-mir-3618, hsa-mir-3620, hsa-mir-3650, hsa-mir-3657, hsa-mir-3658, hsa-mir-3665, hsa-mir-3671, hsa-mir-3678, hsa-mir-3680-2, hsa-mir-3714, hsa-mir-378a, hsa-mir-3912, hsa-mir-3922, hsa-mir-3940, hsa-mir-3941, hsa-mir-423, hsa-mir-4315-2, hsa-mir-4329, hsa-mir-4422,
hsa-mir-4427, hsa-mir-4434, hsa-mir-4448, hsa-mir-4449, hsa-mir-4467, hsa-mir-4469, hsa-mir-4477a, hsa-mir-4479, hsa-mir-4480, hsa-mir-4500, hsa-mir-4503, hsa-mir-4511, hsa-mir-4517, hsa-mir-4519, hsa-mir-4522, hsa-mir-4523, hsa-mir-4638, hsa-mir-4639, hsa-mir-4641, hsa-mir-4642, hsa-mir-4644, hsa-mir-4647, hsa-mir-4655, hsa-mir-4658, hsa-mir-4660,
hsa-mir-4668, hsa-mir-4669, hsa-mir-4672, hsa-mir-4676, hsa-mir-4677, hsa-mir-4688, hsa-mir-4700, hsa-mir-4701, hsa-mir-4721, hsa-mir-4723, hsa-mir-4726, hsa-mir-4729, hsa-mir-4734, hsa-mir-4742, hsa-mir-4745, hsa-mir-4746, hsa-mir-4748, hsa-mir-4753, hsa-mir-4761, hsa-mir-4762, hsa-mir-4766, hsa-mir-4771-2, hsa-mir-4775, hsa-mir-4781, hsa-mir-4786,
hsa-mir-4794, hsa-mir-4804, hsa-mir-5047, hsa-mir-5090, hsa-mir-5091, hsa-mir-5188, hsa-mir-5192, hsa-mir-548aq, hsa-mir-548as, hsa-mir-548au, hsa-mir-548aw, hsa-mir-548d-1, hsa-mir-548f-3, hsa-mir-548j, hsa-mir-548k, hsa-mir-548s, hsa-mir-548u, hsa-mir-550a-2, hsa-mir-550a-3, hsa-mir-555, hsa-mir-558, hsa-mir-5581, hsa-mir-5582, hsa-mir-5587, hsa-mir-561,
hsa-mir-563, hsa-mir-564, hsa-mir-5690, hsa-mir-5692c-2, hsa-mir-576, hsa-mir-583, hsa-mir-589, hsa-mir-593, hsa-mir-597, hsa-mir-600, hsa-mir-601, hsa-mir-607, hsa-mir-6070, hsa-mir-6079, hsa-mir-6081, hsa-mir-611, hsa-mir-6129, hsa-mir-616, hsa-mir-617, hsa-mir-618, hsa-mir-619, hsa-mir-620, hsa-mir-627, hsa-mir-629, hsa-mir-630,
hsa-mir-632, hsa-mir-636, hsa-mir-637, hsa-mir-638, hsa-mir-640, hsa-mir-641, hsa-mir-6505, hsa-mir-6509, hsa-mir-6511b-1, hsa-mir-6514, hsa-mir-6515, hsa-mir-6516, hsa-mir-664b, hsa-mir-670, hsa-mir-671, hsa-mir-6720, hsa-mir-6726, hsa-mir-6740, hsa-mir-6741, hsa-mir-6742, hsa-mir-6743, hsa-mir-6749, hsa-mir-6750, hsa-mir-6762, hsa-mir-6763,
hsa-mir-6766, hsa-mir-6769a, hsa-mir-6770-3, hsa-mir-6775, hsa-mir-6776, hsa-mir-6778, hsa-mir-6779, hsa-mir-6785, hsa-mir-6786, hsa-mir-6793, hsa-mir-6795, hsa-mir-6797, hsa-mir-6798, hsa-mir-6799, hsa-mir-6800, hsa-mir-6802, hsa-mir-6803, hsa-mir-6804, hsa-mir-6805, hsa-mir-6808, hsa-mir-6817, hsa-mir-6818, hsa-mir-6819, hsa-mir-6822, hsa-mir-6825,
hsa-mir-6832, hsa-mir-6836, hsa-mir-6837, hsa-mir-6848, hsa-mir-6859-1, hsa-mir-6859-2, hsa-mir-6862-1, hsa-mir-6862-2, hsa-mir-6864, hsa-mir-6865, hsa-mir-6869, hsa-mir-6875, hsa-mir-6876, hsa-mir-6880, hsa-mir-6882, hsa-mir-6888, hsa-mir-6889, hsa-mir-6890, hsa-mir-6892, hsa-mir-6894, hsa-mir-6895, hsa-mir-7-1, hsa-mir-7-2, hsa-mir-7108, hsa-mir-7111,
hsa-mir-7150, hsa-mir-718, hsa-mir-761, hsa-mir-7705, hsa-mir-7976, hsa-mir-8064, hsa-mir-8072, hsa-mir-8076, hsa-mir-8089, hsa-mir-937, hsa-mir-9903, hsa-mir-99b

Level 2: binding at a promoter supported by high-throughput data (48):
- hsa-mir-548al
- hsa-mir-766
- hsa-mir-3688-2
- hsa-mir-6733
- hsa-mir-553
- hsa-mir-6844
- hsa-mir-4421
- hsa-mir-6739
- hsa-mir-664a
- hsa-mir-6868
- hsa-mir-6878
- hsa-mir-4515
- hsa-mir-762
- hsa-mir-4534
- hsa-mir-2278
- hsa-mir-4665
- hsa-mir-5089
- hsa-mir-4512
- hsa-mir-581
- hsa-mir-582
- hsa-mir-933
- hsa-mir-6806
- hsa-mir-5088
- hsa-mir-6839
- hsa-mir-3939
- hsa-mir-4263
- hsa-mir-3654
- hsa-mir-544b
- hsa-mir-6758
- hsa-mir-2110
- hsa-mir-4749
- hsa-mir-8077
- hsa-mir-6856
- hsa-mir-4459
- hsa-mir-186
- hsa-mir-3121
- hsa-mir-3158-1
- hsa-mir-320b-2
- hsa-mir-6855
- hsa-mir-6783
- hsa-mir-6820
- hsa-mir-4765
- hsa-mir-4657
- hsa-mir-6500
- hsa-mir-1178
- hsa-mir-6738
- hsa-mir-4733
- hsa-mir-3607

Transcription factor: JADE3 (jade family PHD finger 3)
